Organism: Homo sapiens
Source: miEAA, GO Annotations indirect mature

microRNAs (82):
- hsa-let-7a-5p
- hsa-let-7b-5p
- hsa-let-7c-5p
- hsa-let-7d-5p
- hsa-let-7e-5p
- hsa-let-7f-5p
- hsa-let-7g-5p
- hsa-let-7i-5p
- hsa-miR-106b-5p
- hsa-miR-1227-3p
- hsa-miR-1247-3p
- hsa-miR-1265
- hsa-miR-1286
- hsa-miR-143-3p
- hsa-miR-143-5p
- hsa-miR-155-5p
- hsa-miR-218-5p
- hsa-miR-3160-3p
- hsa-miR-3613-3p
- hsa-miR-3665
- hsa-miR-371a-5p
- hsa-miR-371b-5p
- hsa-miR-372-5p
- hsa-miR-373-5p
- hsa-miR-376c-3p
- hsa-miR-377-5p
- hsa-miR-3927-3p
- hsa-miR-3944-5p
- hsa-miR-4252
- hsa-miR-4269
- hsa-miR-4282
- hsa-miR-4451
- hsa-miR-4458
- hsa-miR-4464
- hsa-miR-4487
- hsa-miR-4500
- hsa-miR-455-3p
- hsa-miR-4635
- hsa-miR-4666a-5p
- hsa-miR-4668-5p
- hsa-miR-4709-3p
- hsa-miR-4715-3p
- hsa-miR-4722-5p
- hsa-miR-4748
- hsa-miR-4764-5p
- hsa-miR-4770
- hsa-miR-4777-5p
- hsa-miR-5087
- hsa-miR-518d-5p
- hsa-miR-518e-5p
- hsa-miR-518f-5p
- hsa-miR-5197-5p
- hsa-miR-519a-5p
- hsa-miR-519b-5p
- hsa-miR-519c-5p
- hsa-miR-520c-5p
- hsa-miR-520g-5p
- hsa-miR-522-5p
- hsa-miR-523-5p
- hsa-miR-526a-5p
- hsa-miR-548u
- hsa-miR-549a-3p
- hsa-miR-558
- hsa-miR-5582-5p
- hsa-miR-5589-3p
- hsa-miR-6086
- hsa-miR-6088
- hsa-miR-616-5p
- hsa-miR-6499-3p
- hsa-miR-6510-3p
- hsa-miR-6516-5p
- hsa-miR-657
- hsa-miR-6715b-5p
- hsa-miR-6799-5p
- hsa-miR-6831-5p
- hsa-miR-6841-5p
- hsa-miR-6872-3p
- hsa-miR-7161-5p
- hsa-miR-8068
- hsa-miR-8087
- hsa-miR-873-5p
- hsa-miR-98-5p

microRNA set: formaldehyde catabolic process (GO:0046294)
